Gene set: MAFK
Organism: Homo sapiens
Source: Harmonizome dataset ENCODE Transcription Factor Targets (part 3 of 4)
Set type: transcription factor
Association: target gene-transcription factor associations by binding of transcription factor near transcription start site of gene
Measurement: transcription factor DNA-binding by ChIP-seq
v-maf avian musculoaponeurotic fibrosarcoma oncogene homolog K. The developmentally regulated expression of the globin genes depends on upstream regulatory elements termed locus control regions (LCRs). LCRs are associated with powerful enhancer activity that is mediated by the transcription factor NFE2 (nuclear factor erythroid-2). NFE2 recognition sites are also present in the gene promoters of 2 heme biosynthetic enzymes, porphobilinogen deaminase (PBGD; MIM 609806) and ferrochelatase (FECH; MIM 612386). NFE2 DNA-binding activity consists of a heterodimer containing an 18-kD Maf protein (MafF, MafG (MIM 602020), or MafK) and p45 (MIM 601490). Both subunits are members of the activator protein-1 superfamily of basic leucine zipper (bZIP) proteins (see MIM 165160). Maf homodimers suppress transcription at NFE2 sites.[supplied by OMIM, Nov 2008] (NCBI Entrez Gene Database, 7975)
Link: http://www.ncbi.nlm.nih.gov/gene/7975

Genes, continued:
CACNG3, FAM222B, FAM107B, CFAP263, P2RY12, XTBD1, MINDY2, BRAF, GGCT, INMT, PYGL, ELP6, FAM216A, GTF3C3, OIP5-AS1, MIR770, MIR4485, MIR4290, NET1, PHLDA2, MXRA7, DUSP26, FAM201A, SLC71A1, CASC2,
ARG2, PAX9, RBM34, PCYT2, CSAD, MMP9, MAP7D2, HAUS6, HOTAIRM1, PANK1, KIF2B, PLEKHJ1, ITPK1-AS1, LOC100507377, AGRN, MEOX1, KIN, HEATR1, LOC645949, CEP162, TEPSIN, CCNT2, GORAB, GFM2, ALG10,
MAB21L3, PARVG, RTL8C, HS6ST1, KRTAP10-12, ERICH5, ARHGAP22, KLHL34, CDKN1A, PDCD1, MEIS2, BEND6, RNF32-DT, DDX1, PHETA1, ALG10B, DARS2, ARHGEF17, LCORL, KBTBD11, PDCD11, FAM193B, NOXO1, MED26, CFAP45,
FBXO45, GPR157, DSCC1, HERC1, FOXH1, IL20, ARHGAP21, GH2, FLJ42102, POLG2, MPND, LSM10, CLTC, DEMA1, MIR1324, KISS1R, HTR3D, BBS5, COLEC10, CPT2, ATP8B4, C9orf85, CBLN3, PSMC3, GTF2E1,
MIR4532, GPRASP3, MGMT, MT1IP, ATXN3, OTC, ARID4A, FES, CCDC186, OSBPL7, DGCR6, RARS1, CRLF2, ATP13A3, PLXNA2, FBXL19, ATXN8OS, ORMDL3, PRAME, PLEKHM3, NRAS, EIF2AK1, RAD51AP2, MIR941-1, EEF1A1,
MAGEF1, PRUNE1, PLK1, KRT80, RFPL1S, PDCD6, CHID1, IFFO1, DZIP3, NRIP2, ART3, GATA6, EEF1AKMT2, LAPTM4B, MIR1228, EYA1, ARV1, HTR7, PRADC1, DNTTIP2, RAI1, PRR5L, FN1, TEX47, NOM1,
RAB35, MFAP4, PPP1R42, PLEKHG1, IGFBP1, NT5DC2, CHRNB1, NMRAL2P, FDXR, MSH6, CEP126, MAPK6, CFAP52, EME2, PTCH1, FASN, KIF22, ASB15, C5orf63, CSDE1, CNTLN, OAT, H1-8, PTPN6, COQ8B,
LONP2, CYP4F3, CSTF1, PRAMEF8, PFDN1, JAK2, FAM131B, RAPH1, CCL26, INPP5A, HOOK1, MLST8, PHLDB1, PIK3C2A, MIR557, DGAT1, GMFG, POLL, CASP4, ASH2L, HBQ1, RAB27B, RBMS1, GORASP2, NUPR1,
CCNB1IP1, PSMA5, IFT43, BRD1, CPSF3, ABCA2, MTERF1, ITGB5, KBTBD8, LOC100131564, DPYD, C8orf82, OST4, NEU1, RBM19, CNOT3, OR2T34, PNPLA1, ERG28, GNAI1, MIR554, COX7C, PTBP3, EIF5A, PYHIN1,
LINC01554, CHMP4C, NKAPP1, GINS3, FAM3A, DMXL1, DRC12, GTF3A, FOXA2, LRIG2, RASA1, ARL8B, LIN7C, EIF3A, ATIC, HASPIN, ACYP1, MYCBP2, HEPACAM, MAB21L4, BCL7B, PCDHB11, PLBD2, LOC100506124, CASP14,
ENDOG, MIR4440, WASHC4, NSUN6, MIR1250, P4HA2, MRPS30, DBNL, MAD1L1, MANBAL, ATL2, LAMTOR4, MECR, LINC00589, MALL, PUS1, CASS4, HNRNPA1L2, EZH2, CAMSAP1, NAB2, PPP6R3, PIGP, L1TD1, MAP2K1,
MAP7, LRMDA, IGFBP2, GJD4, MIR4742, RABGGTB, LINC00239, MIR335, PRDX4, NME7, DIO1, LIPK, ITPKC, ARHGAP17, EFL1, RBP1, PCDHA3, KLF6, COA1, PIP4K2B, HAGH, PTER, POLR2C, CDK3, IL12RB2,
LMOD1, PGP, KDM5C, CCDC162P, NFIA, QTRT2, LINC00612, MKS1, AACS, MIR620, FAM47E-STBD1, ATP6V0B, EPDR1, PYURF, GMPR, GINS2, GEMIN5, C8orf76, P3H1, MIR4282, N4BP3, LOC643770, LOC285847, MIR643, PKD2,
MIR378E, PHKB, MYBBP1A, AP1M1, MIR4472-2, LEO1, RAB8A, PRR11, GPRIN1, COLGALT2, RCN1, LOC100506085, C11orf21, MAPKAPK3, CCDC150, B3GLCT, FBXO7, TCIM, DNAAF4-CCPG1, ATP6V1C1, DSG2, IL3, PHF20, IPMK, RAMP1,
HOOK2, MIR31, LOC100133091, C6orf89, CBX1, MTFR2, GIMAP2, EIF3B, FAM91A1, MIR34B, NAGK, LIN28B, RBM11, MIR590, CWC25, IFFO2, HBP1, F2, CT55, CACNA2D1, ARID3B, PCDHGB6, LDHAL6B, EWSAT1, MAPK7,
GSTA1, ATXN1L, NDFIP1, GOLGA8A, PITPNM1, ADH4, INF2, RFFL, CNKSR1, DNAJC6, GDAP1, PTBP2, CTDSP2, AAA1, KLHL6, CXADR, MECP2, BOLA3-DT, PPP1R15B, DLEC1, MCAM, SACK1A, KARS1, MTFMT, PBRM1,
ARHGAP11B, BRICD5, PGAM2, HDLBP, NDUFA10, AMZ2P1, IQCF2, PRCC, ANKRD35, GIPR, LOC100506368, KLRC4-KLRK1, PARD3, JADE1, PABPC4, MAN2B2, ADSL, MTMR11, APOE, PPP1R36, NCKAP1, MRPL38, NHS, BTF3, GLB1L,
CHMP5, ARHGAP45, MIR1-1, KLF2, GPRC5C, LOC150776, GPR137, FABP4, P2RY14, LINC00472, MIR3190, FMNL2, CEPT1, GALK2, EDN1, BBLN, MYLK4, MIMS1, ATL1, FAM184A, RASAL3, NECTIN2, LOC100287632, KAT8, PAICS,
PPAN-P2RY11, IGF1, MIR100HG, KMT2A, PSMG3, HENMT1, METTL2B, COXFA4L2, DHRS4-AS1, LOC100287015, GPRIN2, COG8, AOC2, LALBA, C9orf43, DOCK8, OR10G7, GPRC5A, MIR600, MIR367, MIR497, HAO1, CD79B, IFT22, FNDC3A,
VCF1, METTL1, CDADC1, MYO9B, MAFB, LOC100507501, GJE1, MIR4426, TSPOAP1, GATD3, CCNE2, CPAMD8, EVPL, PTGES3, CD38, IKZF2, ARMH1, G0S2, KLHL17, PPP3CC, GNPDA1, CARM1, MIR3154, PDSS2, CYFIP2,
MIR3649, CSAG1, RALGPS1, HINT3, MRPS9, CABP1, NGDN, PODXL2, PGAP1, LIMS1, F7, H1-4, ACVR1, LOC100288181, P2RX5-TAX1BP3, PELI1, DDN, ENG, ARHGAP27, CCL2, MED6, CSF2RBP1, OR12D2, ACSF2, CPA4,
PNPLA3, NFYC, GUCY2EP, RAD21-AS1, NAT8B, PPP2R5A, PTRH1, ITPK1, LSS, EXOC3L4, GRIN2A, KIF9, CROT, CCNI, FBXL9P, RBM45, MIR4482, MED12, COX19, FZD8, LRAT, CDR2L, MKLN1, HNRNPH1, PYGO1,
PLEKHB1, SPRING1, MIR4795, NUDT2, DHX32, LRRC8C, NPRL2, MIR548AJ2, C6orf141, FAM241B, NCKAP1L, C15orf40, C5orf22, IL9, NCOA5, C22orf23, CD68, LRRC46, MIR641, MIR4253, MIR4738, BZW2, LOC100270804, CYP4F12, LCA5,
PPHLN1, HEY1, FAM50B, PARVB, CHI3L2, HEY2, MAP4K3, ACAA2, PALM, MDFIC, LEMD3, LYPLAL1, CD70, DMC1, MIR4320, RFT1, KRTAP4-7, GALNT12, CRLF3, ANGPT2, CFAP43, CNPY1, OTUB1, NOS1AP, HSBP1L1,
MRPL4, CTNS, C1orf116, DZIP1L, ARHGEF39, MIR548D2, AP1B1, MNT, GPI, IGSF1, AAGAB, MIR3609, PET117, ABCD2, HECW2, LINC02913, KBTBD4, MIR184, PPP2R5E, ACAD11, LRRC56, MIR194-1, MSH3, POLR1G, LMAN1,
ARL15, RBM4, EFEMP2, AKAP19, NKX3-2, PACRGL, HECTD4, GPRC5B, MIS18BP1, BTN3A1, GALNT2, DDX39A, DIAPH1, PPFIA4, HGS, EXOC1, DTYMK, HGSNAT, MCCC1, NCR3LG1, ANG, IPPK, FUCA2, KDM6A, ESPL1,
FAM156A, H3-3A, RARB, EBPL, FUT4, HTRA2, KIF14, MYL4, HLA-E, DCAF6, LDHD, NFATC1, RBFA, FAM174A, NDUFB5, IL13, GEN1, ADAMTSL4, MIR484, DOCK8-AS1, BLTP1, METTL8, RALGAPB, AFG3L2, FRK,
EFNB2, PELI3, COX20, CFTR, BHLHE40, EIF4A3, FKBPL, LMNTD2, ATAD2, MIR942, LRRC8B, ABHD13, MIR1277, PSMD11, ACP3, HDAC9, MIR3960, IRX5, FBRSL1, BLMH, LYRM1, OR8K3, MTARC1, MRTFB, NXPE3,
COPS6, C8orf44, ERCC6L, ABCA17P, BPHL, MRPS7, HSFY1P1, PMS2P4, BAGE3, KLRC4, MIR3660, MIR148B, ADGRD1, FGF20, EIF4ENIF1, COPA, IKZF3, GTF2B, DNAJC15, PIERCE1, MYBL1, MBD2, EPB41L4A, CEP350, PALLD,
MED24, ALCAM, ATF7, REG3A, FSHR, BSX, CPD, CALML4, MAGED2, NPC1L1, MYOF, MAFF, ATG4D, H2BC26, FIMP1, POLR3E, GEM, CSDC2, PRNP, LOC100192426, FAM162A, RAB18, EPHX3, N4BP2L1, FADS6,
LIG3, CHIC1, RAP1A, MSL3B, OR10J3, NECAB3, PCDH18, PPP1R18, HIF1A, MIR1827, ECSCR, PRDM1, CCDC81, DNAH7, BAHCC1, LYL1, NCR2, NUP107, ADGRF2P, EMC6, GALM, MIR3615, PLEKHA8P1, MRPS28, FOXO3,
LOC100129620, DUT, RAB9A, CHRNA5, PRKCE, MET, DEFB121, KIRREL1, LOC100287792, CALML6, MIR4665, CCHCR1, FAM114A2, LINC00479, PSEN1, MDH2, CYTOR, PGLYRP2, KRTAP6-3, QRICH1, LINC00265, APOC4-APOC2, POLR3D, HSPA9, HINT1,
MIR92A2, MIR3925, BBIP1, BHMT, ICAM5, CKAP2, ITPRIP, FAM86C1P, ODF4, CLVS2, PPFIA1, ATOSB, CNRIP1, EIF3IP1, APEX1, DDX12P, KNOP1, PPP3CA, HSPBAP1, IMP3, SACK1G, CRYAB, KIF18B, ADGRE1, MTERF2,
EEF1E1, CENPL, MBOAT7, FAM110C, MMP11, LGALS12, ACTR2, GMPPB, BEND7, BRF2, HES6, KIAA1958, APOL3, RFC4, LINC00474, PAPSS2, NEUROG2, LOC644656, NANP, LINGO2, IL1R2, EEA1, ATAD2B, JPH3, RASL11A,
LINC03033, FLJ21408, FABP3, FZD2, PTTG1IP, CTNND2, MAGEC2, GPR171, MYH2, FGA, MIR425, H1-1, RLIG1, CDC7, H4C12, CD99P1, PRSS48, PSAP, NEUROG3, C9orf72, IDNK, FAM86HP, MOB4, CEP192, PCDHGA12,
FAM76A, PRKAR2A, HOXC9, DNAJC14, PTTG2, EMSY, FGF14, MIR4664, MAGOH, NBAS, IL21, MAN1B1, DNAL1, IARS2, COPB1, CCDC28B, CEP295NL, FGF11, GABRE, CAPZA3, C17orf75, GATAD1, NCKIPSD, ADORA2B, MOK,
PNPT1, ALLC, RBFOX2, NIM1K, KRTAP22-1, PDZD11, GPR150, RELT, DCAF16, ATP6V1A, NXF1, MIR193A, PURA, ARSF, PPP1R11, PRKACB, MIAT, OR1L4, LOC100506314, CAGE1, HTR2A, MOSMO, RAD21L1, HS2ST1, ADGRF3,
GSR, AZIN1, PON2, DIMT1, DDAH1, FAM227B, HSPB2, AZGP1, CDHR4, PER3, PMFBP1, EML6, CCDC127, DEFB132, NYX, MIR3143, HCLS1, HOXA10-HOXA9, NCAPH, PYY2, RELN, NKAIN3, GTF2F2, DNASE2B, PCDH8,
IL27RA, GRSF1, MRPL16, BLTP2, MAP3K9, MAD2L1, PDCD4, MIR4642, MID1, ANKRD40CL, ODF2, CREB5, LINC00222, PEX26, ABLIM3, MRPL21, ATP6V0CP3, KPNA6, VCF2, BCL3, GOLGA2, CEBPE, MOSPD2, GGACT, NKTR,
MYL6, CDC42BPG, MARCHF3, CRADD, BSG, HIBCH, GCK, CYBA, MIR3926-2, LOC100132891, GBA1LP, NOL12, C15orf62, MIR4690, C6orf132, CADPS, KLF12, PROS1, PDXP, LOC100506844, GPAA1, LOC100506178, MACROD2, HSPA4L, FAM120C,
CLIP4, PIGK, RAB19, DCLK3, MRPS14, LRRC57, HAPLN1, FGFBP3, HMX2, INTS11, CYSRT1, C12orf71, LRRC45, MIR3142, MIR1248, NANOS1, MRPL13, IQGAP1, ADAM12, KCNK5, NOSTRIN, CLEC7A, PTPRA, LOC100294362, PSKH1,
CCL20, C8orf44-SGK3, GRM6, RASSF2, MDGA1, MBTPS1, DACT1, FIG4, MIR92A1, MIR1288, LOC727896, PPAN, PORCN, LSM3, ARHGAP1, LINC00473, MIR4453, BICD2, MIR3917, ARRDC5, PPP1R12A, PDZD9, LOC113230, ITPKB, CASTOR1,
DXO, COX6A2, CORO2A, ADAM2, LOC646938, MIR4417, FOXRED1, GP5, EMC3, INKA2, AHI1-DT, DGCR6L, JUP, CHD5, CCBE1, CYP51A1, C1orf50, AGK, CLPP, NAGPA, MT1DP, DRAXIN, MIR3187, MIR4497, DENND5A,
CIBAR1, MAPRE2, ARL2-SNX15, NFE2L1, GHRL, ASF1A, BTF3P11, PDCD2, MRPS18C, CREG2, LINGO1, CCDC120, EBF4, GAPDH, CYB5R3, MRPL22, CLIC5, RANBP2, CSF2RB, MIR3157, DCAF10, C9orf40, DYNLRB2, MAP3K1, NFATC4,
BORCS8-MEF2B, MIR29A, POU5F1P3, NDRG2, PLOD3, MYBPC1, LINC03040, NFKBIZ, MIR4473, EDARADD, LRRK2, MIER1, NF2, NDE1, FNDC1, ABHD3, CRPPA, LYZ, ADCK1, FBXO10, HECTD2, DEFB134, INTS4, CLDND2, ARPC1A,
NLK, KIR2DS4, KCTD16, INIP, DHRS13, ASF1B, ADNP2, ARPC1B, FAAP20, HNRNPF, MUC17, PDE1C, GBA3, BASP1-AS1, OR51B6, GDF9, PSMD9, MYBPC2, PPP1R15A, IRAK1BP1, POMK, GPR161, AGPS, MAP3K2, CAPN10,
CYP4V2, DHCR7, MON1B, LINC00163, MOAP1, MRPS33, ATP2B1, ATPSCKMT, NSMAF, MYCL, MAPRE3, KRT6A, FBXO15, NDEL1, MIR106A, PPM1M, KCNH3, ATP6V0D1, ERAS, MED13, JAG1, PTPN14, COPG2, ELK3, LOC100505918,
LOC728752, ORC6, FERD3L, HMSD, BLOC1S6, NOTCH1, MOSPD3, GOPC, HPS3, MVB12A, FGD2, GNAI2, LOC100131496, CFAP58, GPAM, GABPB1-IT1, PPIL6, GPATCH3, ANGEL2, RAB17, CCDC184, ABRACL, LILRA4, ABI3BP, CD200R1,
C18orf54, PCBP2, ACOT1, OPA3, OAZ2, LNP1, CTBP1-DT, CA5B, NCR1, NAF1, HSPBP1, FOXL2NB, CYP2C18, PEX16, GPT2, BOLA3, HSPG2, NDRG3, CTIF, C11orf71, ASIC1, GCSH, CRYBA4, NFXL1, PTGR2,
RCE1, PLEKHG7, LMLN, INHBE, PDE12, CRMP1, ABCA7, MIR4469, TEX55, INTS15, CXorf65, ALX3, KCNT1, LRRC49, ACTR6, RAP1GAP, ABT1, CTXN3, LUC7L2, ICAM4, CD40LG, PXK, CD248, OR2B6, LINC02875,
BPESC1, RELCH, MIR4449, ARL4A, C5orf34, MIR3646, SLC61A1, IL12B, ANAPC16, APLP2, LOC100507351, EFCAB12, GTF2IRD1, LOC340113, IPO13, PSMB9, ATP8B1, KRTAP2-4, DUS3L, HEMGN, NAA60, ARHGDIA, MLX, CIBAR1-DT, FLRT3,
CCT6A3P, ADAMTS14, CNEP1R1, MRPL53, DUSP23, DYNC1LI1, NIF3L1, FHIT, CERS2, FLJ46066, DNASE1L3, PRPF38A, GEMIN8, IL4R, DDI2, IL11RA, NOD1, ABITRAM, CLK2, FAM220A, CXCL17, MIR3656, MIR3170, NUP58, CCDC30,
VPS35L, ENTPD1, PGC, FRAT1, MNAT1, C10orf95, OSGIN2, AP3B2, BLOC1S4, CLDN7, GMDS, KCTD18, LOC100270746, OR2T3, E2F3, PPL, DOCK5, PTP4A2, CNGA4, NT5C, EBP, MAP3K8, MIR193B, GRM1, NUAK2,
SLC49A3, CCDC13, PDHX, FLJ33534, MARCHF7, NDUFB1, LINC00467, AIRIM, CIMIP2A, OSBPL10, FLOT1, COPZ1, AIMP2, GLP2R, FBXL18, MLLT10, KLK10, ANAPC15, FOXK1, PVALB, PRG3, MIGA1, CLIC3, H1-10-AS1, LOC642361,
ENAH, MIR4536-1, PHF20L1, BOC, MAP2K7, RFLNA, AOPEP, PSMA1, METTL16, LOC286114, PSME2, MLIP, AMOT, CEP43, EFHC1, H2AC12, HTR1B, BRIX1, PPM1G, MYO1H, NLE1, MLLT3, COXFA4L3, CSGALNACT2, PATE4,
GOLM2, BRD3OS, DHODH, LOXL4, EIF4EBP3, CARD8, DENND10P1, OCA2, ESPN, DNAAF2, KCNN4, MIR4499, IQGAP3, MMADHC, MIS12, DDIT3, RAP2C, NIBAN1, PAM16, PLA1A, FANCA, ANKRD52, HAPLN3, BPNT2, BPIFB2,
CEP131, CEP83, IDH3B, RAD9A, MIR496, EEF1DP3, ORAI2, NR1H2, FRMD6, PYCARD, RBM6, ATP5MG, ADAMTS4, CA5A, IGFALS, PROC, DUSP8, INPP5D, ITGA7, ASPSCR1, ALG14, GPC1, GPHB5, MARK3, PURB,
MADD, ANKZF1, ATG13, PXDN, PHYHIPL, NR6A1, GTSE1-DT, NSA2, IMPA1, CDK18, DUSP6, MRPL30, CD4, CCDC180, PPP1R13B, NOCT, LCOR, ARHGAP5, MIR548AI, ECM2, FIGN, LINC00471, PEX2, PITPNB, MIR148A,
RAB42, NCAN, HERC3, LOC100506746, CXXC5, MACROD1, PAH, NME1, ITPA, OR5AK2, LOC100130691, C16orf46, PABIR2, ADAMTS15, ZFTRAF1, PLAAT1, P4HB, EP400P1, PIK3CD, ISG20L2, EPM2AIP1, MIR4708, NABP1, HAT1, PTGES,
NEO1, MIR3662, CYCS, CMTM3, ICAM1, KNSTRN, LAMB3, MIR3651, BEX4, LANCL1, EXO5, GPR65, DMPK, PLGRKT, MIMT1, MRPL49, LOC148696, MASP2, LINC00261, CRBN, EID2, H1-2, CLSPN, BDP1, C3orf38,
OR5AU1, HNRNPA3, KRTAP4-12, NAA40, AMN, HM13, REP15, KPTN, CES3, GAGE7, KLF16, MOV10, RASSF1, EML4, DMRTB1, FLJ40194, FBXW4, PPP2R2A, LIMA1, COQ10B, CHMP1B, FRAS1, CCL25, PHYH, NAPSB,
C1orf210, FBXW4P1, C1QB, PLPP1, GPSM1, ITSN2, DCUN1D3, KLC3, OGFOD1, NEDD8, FAM222A, NCEH1, GSTP1, MIR3131, PCNT, ABCA15P, CBS, LNX1, NUDT17, AKAP7, CMPK2, LRIG3, GATA3, LIMK1, LOC728613,
MAP3K7, PTGER4, CTNNB1, FRYL, DUSP15, SLC9A3-OT1, PHACTR2, DDX60L, GID8, AKR1D1, PSMA8, NLRP11, MIR4683, DKFZP586I1420, EPPK1, HNRNPH3, FAM135B, FLII, DNAJB14, CIAO2B, PABPC1L, GAREM1, PTPRCAP, PPP2R1A, ATAD1,
HIKESHI, GNE, DICER1-AS1, MIR3606, PPP2CA, LOC100506071, MIR22HG, ABCD3, MACC1, COPS2, JMY, GGNBP2, NSG2, KLHL18, MIR4519, DEPTOR, AGO2, MRO, USF3, CD180, FAM215A, CHST13, GMFB, FKBP1A, CDKN2A,
GSTO1, CIPC, BTN1A1, ACTRT3, GBX2, PSTPIP2, NDUFS5, MAN2B1, NCBP1, LPCAT2, NLRP4, CYP3A5, FANCM, MISP, ARFGEF1, GID4, COPS4, CEP55, PDF, REEP6, MIR580, ANKS1A, ORMDL1, DTD2, PANK3,
APBB2, MAOB, IFIH1, MIR4706, LRRC66, BCAS3, CLEC11A, JAK3, RAB39A, CRLS1, KIAA0513, FLJ36777, MIR154, CAB39L, DNAJB1, NHLRC4, RFX8, STPG3, OTX1, GNAI3, LPCAT1, MIR1204, POLR2D, LOC100130331, CHEK2,
ACVR1B, PRPF3, MBD1, GAL3ST1, MIR450B, ACE, ARHGAP19, BARD1, DBX1, KIAA0040, DHFR, LOC100379224, PPP2R3C, ARMC8, GLI1, PAIP1, GADD45GIP1, IL4, NAALAD2, RAC2, NUDT8, GALNTL5, HOXB3, GTF2IRD2, LOC100133286,
JTB, EXOC6, DPF2, CHN1, PIWIL4, METTL13, ATP2C1, CCDC28A, MIR4309, COX6B1, PSMD12, IFNE, C12orf60, PLA2G4D, PRKAR1B, NPHS1, DNAAF5, LILRB1, LINC00597, HUNK, CCAR2, DPM2, ANO3, ATG12, OR5C1,
MFAP1, CCNT1, CEP68, MIR4443, ESYT1, GPR37L1, OR8G1, ERGIC2, ADAM15, GDPD3, HSD11B1L, MAGEA12, BICD1, CSPG4, PGAP2, MIR3128, NCAPD2, PDLIM2, RIPOR3, PCNP, ACBD6, ALKBH7, FGL1, MCOLN2, RBM42,
FLI1, RFC5, CCN3, GRHL2, CCR4, LOC100131347, PLEK, MFSD12, H4C8, ANKRD18DP, PPP1R3B, ABCA1, MIR4500HG, ELAPOR1, MIR17HG, MAPKAPK5-AS1, GTF2H1, FAM124B, LRRC47, CCDC34, CEP295, PTRHD1, PMF1, MIR4637, GJB1,
NAPA, PRIM2, MROH7, PITX1, LYN, LOC344967, HMGA2, RBM12, LOC283683, PPBPP2, FASTK, PLS3, LOC90246, FAIM, ELL2, PNISR, LOC283335, MRPS5, COPB2, NECAP2, DMWD, CMTM7, MIR4323, MCRIP2, ANKRD17,
GDF15, PXT1, OSR2, ANKRD26, HAUS7, LYZL2, NRXN3, ALDH16A1, INHA, HSPA1L, EFS, HMG20A, PDZK1, CRIPT, MAPK12, HERC6, PWP1, FN3KRP, PLPP2, MSL2, PCBD2, BAGE5, FGF1, ATP5MC2, PSRC1,
LTN1, DNAJC4, MARCHF6, FBXO34, AXIN2, FBXW2, LMBRD2, MTX3, ARF1, COQ10A, ALG2, CCDC85A, PPP3CA-DT, IL31RA, GTF2A1, H1-0, DOC2GP, CFAP74, FASTKD5, BCL2L13, H2AC19, ABHD14A, DACH1, MIR3191, MIR3945,
FAM3C, PAM, BAIAP2L2, PRRG1, MIR4256, OCIAD1, MACROH2A1, ENDOV, MRFAP1, ERBB3, NAP1L1, C21orf91, MEGF9, PLCG1, PRDM8, RBL1, MIR4491, QSER1, MAPKAP1, CREBRF, CSRNP1, FBXO44, MTA3, IREB2, CHMP7,
EEF1AKMT3, PABPN1, ATG10, PHKA1, LYZL1, MRRF, MCM6, CASP8AP2, HBS1L, AFG1L, PMS1, LARP1, GRIPAP1, OXCT1, JPT2, ADISSP, ACAD10, CCNYL1, FNBP1, ABCA9, RAD51, IFI16, IGBP1, PCOLCE2, PCDH9,
MIR1469, PPM1D, FKBP3, PANK4, FARSA, MIR577, LOC100507600, BTBD19, MEN1, DGKA, ABHD4, MYBPC3, OR4C45, CEBPG, GATAD2B, MAP1B, BIRC6, C21orf58, CFAP57, LOC100128361, ATG14, LOC653513, FGD4, FGFR3, GALNT11,
CHODL, NUBP1, EMC1, ADO, AGPAT4, ABCC11, LOC100287042, NHSL1, ALKBH6, MRPL33, H2BC5, MIR4750, PPP1R13L, DGAT2, H2AC6, ALKBH3, ARHGAP8, AOX1, CTNNA1, POLA1, HSPA12B, NR3C2, FZR1, IL17RA, ARPC4-TTLL3,
KCND1, PVT1, KAZN, MFSD11, EMC7, PPP4R4, MIR3687-1, DPH1, NABP2, MIR658, EPGN, REPS1, OTUD1, CPS1-IT1, FLJ23867, DIAPH3, IFT52, LZTR1, DHRS7B, PRR15, KLHL28, LCK, NCOR1, LOC729739, COQ4,
MMP13, APH1B, GCLC, PPM1L, BAG5, MEIS1, HS3ST2, CDC42SE2, NOL8, NUP93, CLRN2, IFT122, GCLM, PARPBP, MATN2, DBIL5P2, MAP3K5, IGSF22, NEIL3, KLHL11, DNAJC11, LYPLA2, LRTM1, RBMXL3, DENND2D,
CENPV, HMGN4, CHCHD4, PDLIM4, CCT5, CDIN1, ADM, BAGE4, MIR93, EMC8, ARG1, IFRD2, ATP6V1D, HLA-DMB, DBF4B, KCNA2, MIR130B, KIF21A, NXT1, SINHCAF, ATXN1, CCL5, POLR3B, BCR, CAD,
ENPP5, FITM2, KNDC1, CCNK, CHM, MAPK8, PRPS1, RASAL2, BATF3, DBX2, ATRX, NMI, DENND1B, MIR4759, GUSB, LY6G6C, GABRA3, HIVEP2, PROKR2, AP5Z1, MIR448, FOXRED2, EXOSC2, MIR15B, ADAP2,
MAN1C1, PGM2, FOXK2, PRKAB1, KCTD8, PLPP4, PLAG1, ADHFE1, GPAT3, ATG5, HECTD1, CRTC3, RAD54L, WHRN, ANXA2, NUP54, FECH, CIDEC, CYP26B1, KDM4C, ARHGAP10, PDE3A, DYRK2, MIR296, CCDC80,
RAB11FIP2, RBX1, DGKG, DYNLL2, ERBB4, FBXO16, FZD6, CAMK2A, LINC00583, C2CD2L, ANKRD23, INAVA, MIR3688-2, ANKRD13D, APOF, PCDHB12, EPHA6, CPSF7, NAPB, KIFAP3, HLA-DRA, MAGOHB, NACC1, COX6B2, OR56A1,
CTPS2, IL18RAP, GPR37, DOLPP1, CENPW, BCKDHA, IRX2-DT, MYBL2, GAS6, EIF4B, H3C12, MAG, MRPL20, DNALI1, EIF2B5, ASB6, MASTL, NSUN2, HOTAIR, ENO1-AS1, ARHGEF18, NDUFC2, CSN3, DYNC1LI2, EFCAB10,
MIR103A2, CTBP1, CCDC169-SOHLH2, EIF1AD, FCAMR, ACER3, MAFK, PRNT, MZT2A, ARHGAP42, ATXN7L1, EARS2, KRT6C, BBS7, ACO1, DCTN6, MIR4767, CCNF, DLX3, LRRC28, ARL5B, GARS1, GTPBP2, IFT46, BMP4,
CCDC125, CNIH2, MTF2, ARRDC2, EIF3G, EVI5L, ATP5MC3, RASSF5, CHCHD10, GARIN6, H3C13, EGF, NDUFB10, FAF1, GBP4, HP1BP3, MAMSTR, DTX3L, MCM4, BORCS8, ACOT13, ANKIB1, DIPK2A, OSBPL3, LRRC1,
LOC100506548, BBOF1, ASAP1, AANAT, LOC256880, MRPL37, APEX2, SACK1F, CXCR2P1, GPR26, FZD4, MRPS27, GET3, NPBWR2, PKDREJ, HSPB1, LOC728084, ATOX1, PITPNA, GBP7, PLEKHO2, CARNMT1, RCHY1, ORAI3, NOL4L,
TOGARAM2, OR13A1, ESR1, CHEK2P2, C1QTNF6, ASB13, MIR4672, PTGER1, LINC00320, FBXO42, DDIT4, DAAM2, NECTIN3-AS1, PPCS, MRGPRE, CCDC15, ENOX2, CHCHD3, B4GALT2, ATP1B1, RENBP, CASP10, CYP27B1, GSTK1, MTHFD2L,
KRT3, FBXL15, LAMTOR2, PPP1R14C, MAOA, CPVL, BAX, PRR15L, HDHD2, CIC, ERCC5, GNMT, AKT2, MIGA2, ALDH5A1, NDUFB11, GDF2, BRME1, CDC42BPB, MIR23AHG, COX7A2L, DAG1, LGI4, DUSP16, KHSRP,
BRINP1, ABL1, CXCL9, DBI, ELOF1, FBN1, LINC01551, IFT80, MIR4657, EXOSC7, CRYM, CCNB1, CRCP, PDGFC, LBP, ANK1, DYSF, CXXC1, NBEA, HOMEZ, ARIH2OS, CCND1, EMD, MCC, NUSAP1,
TENT4B, ASPA, ENTPD5, IL23A, CRNDE, FLJ36000, RAB37, FAM13B, EPS8L2, KCNMB4, C11orf65, MIR4461, HOXB9, ATP7A, MZB1, NEURL2, RAI14, MARF1, GEMIN6, KRTAP22-2, LOC399715, GLTP, CEP15, ARMC2, QTRT1,
P3H3, ATF5, C4orf46, MIR4687, PIGM, H2AC13, BECN1, OGFOD2, KRTAP4-2, C11orf40, DIRAS1, HPD, CISD3, MIR216B, FSCN1, MEX3A, MTURN, ADAMTS20, DEDD, CRYBB3, PCP4L1, MIR301B, DHRS7, ISY1-RAB43, ERH,
MTX1, PHLDB3, JUND, HABP4, ADAMTSL5, PMM2, ANKRD13C, CLDN12, AP3B1, BORCS6, MGAT5B, ALDH4A1, GIPC1, DNAJC9, MIR3911, AREL1, PDZRN4, RAET1K, CARINH, ESRRG, MED23, IDH2, GRPR, LOC100129361, H2AZ2,
DMXL2, PA2G4, GAB3, EPM2A, CALCOCO2, ASB3, KIF26A, ODF2L, INHBA, HSPB9, MPP1, MRPS6, MIR4478, GP9, MOB3A, MIIP, PHF23, CPOX, MYH13, P2RY13, FAM110A, EFR3B, MYO9A, KLHL12, RFXANK,
ASCL1, COMTD1, HTR5A, LNPK, FUZ, ART4, METTL21A, MARVELD2, MRPS24, AAK1, DIS3L, RAD1, CDC23, COQ7, MDFI, OGFOD3, RAPGEF3, MIR153-1, LRRC23, HTR1D, PPFIBP1, PPM1E, CDH1, OLFM2, MBOAT1,
ENPP3, MTA2, GPR137C, MYPOP, HPCAL1, PNN, OR52M1, LSMEM2, ANKRD13A, LTBP1, PLD3, CPN2, ACADL, PIH1D2, RBM47, LRRC27, EMP2, EIF2D, COL4A1, CIAO3, MIR548X, NIPBL, PCDHB19P, EIF4E, LOC440028,
MEF2D, MSANTD2, ERICH2, NMNAT1, COL18A1-AS1, HARBI1, BMPR1B, ABCC4, ADORA3, CSNK2A1, HDAC1, KRTAP12-1, CLP1, CD320, RAD9B, OAZ3, ATG16L1, NPNT, MIR20A, GJB3, CARHSP1, NXPE2, MLLT6, GFOD1, IP6K1,
ANXA5, APTX, TSLIG3B, LOC100335030, IL21R, ATP8B5P, KIF15, NDUFA11, CCDC110, HDDC3, KDM3A, NUDT11, CCDC40, CTR9, FMN1, ESRG, RBM8A, AURKAP1, COG3, FAM151B, GUCY1A1, ENDOD1, MAP2K4, RBM24, GPR85,
LCE1C, HMGCL, CITED2, ADAMTS6, CBFA2T2, CD52, ATF6, OSBPL8, PADI3, H2AC21, CERS4, DNAJC28, FCHSD1, ALDH3A1, KISS1, LRRC2, CTDSP1, AKAP6, FBXW10, CYREN, DBR1, ALPK2, ACSS1, KRT19, HNF1A,
LAMA4, FUNDC1, ACTMAP, LOC285629, CHADL, ADI1, ANKRD33, EIF2B3, LINC00652, LCTL, CTNNAL1, POLI, PCTP, AQP9, KLF4, LGR4, INTS6, GSTT2, PROSER3, MCFD2, LRRC4, CES2, CEP57L1, CHORDC1, MALT1,
MATN1, MIR548AL, KYAT1, LOC100507373, FKBP1A-SDCBP2, METAP2, FAN1, C2CD5, PRCD, LPCAT4, RAD23A, PSMD1, FH, MIR4522, LOC286190, FADS1, DNAAF19, PIN4, POLR2L, AKAP13, BDH2, RASSF6, LMNTD1, RECQL, H2AC25,
FAM20B, OSBPL2, EGFL7, MIR4659B, NTAN1, LOC93622, PARK7, HBG2, C8orf48, NTHL1, PCDHB5, CACNA2D4, MCF2, LHX8, PPP1CC, BCDIN3D, BCL7C, PLPPR2, HEMK1, MYCT1, PLPP3, CHST10, MSLN, CYB5D1, FRMD6-AS1,
H3C2, PLEKHH3, ATP5MGL, PAPLN, MRGPRG-AS1, BICRA, BCAT2, DRC7, AP2A2, CCL1, HPRT1, DEFA10P, JKAMP, FGFBP1, ANKRD18A, HSPB7, COPZ2, NDUFAF3, GJC3, NRADDP, LOC100130880, TENT5B, NDUFAB1, MIR372, RC3H1,
MARS1, NIPSNAP1, CBL, ARHGAP29, MIR223, MESTIT1, FOSL2, MIR539, IFITM3, BPTF, PIH1D1, ATP8A1, FBXO28, NAT8, AHCTF1, ARHGAP31, CASK, MIR4645, HRAS, CLPX, HES5, METTL3, CD2, KICS2, BSDC1,
C1orf122, PNRC2, NFX1, DPY19L4, CASP7, AFMID, KRABD3, MRPL40, CXXC1P1, ABI1, IFT27, KLHL40, MIR4271, PYROXD2, PEF1, MDP1, PBX2, DYNLRB1, ANKRD55, RAD51AP1, ESD, FUT1, RCN2, FOXJ2, CSKMT,
KLHDC2, EXTL3, MAGIX, OSBPL11, ODAD3, ADK, MYO5C, TWNK, CASQ2, GINM1, LYRM4, CTH, ERCC1, ACP5, CELF1, DPH3, NPY1R, HOATZ, PRKRIP1, PSMD14, IZUMO1, NOP14, C10orf88, MIDN, A1BG,
NXNL2, CTBP2, DERL3, HAGHL, ARMCX5, CMAS, MIR363, MRPL1, ALB, ADAM22, BAMBI, BAZ1A, LPAR1, RBPMS, MIR618, RABGGTA, IFITM5, NARS1, FIZ1, HACL1, CNIH4, PRDX5, CUBN, ABCA11P, MAGED1,
LOC100630918, NDUFV1, GPX2, H2BC4, CYP4F8, CAMK2G, MLANA, RCBTB2, ACP4, HSPA5, CCDC122, OR52E2, FFAR1, RCAN1, FBXL6, NDUFA1, NDUFC2-KCTD14, NUDT16, MIR4280, LZIC, LPIN1, KIF24, LGALS17A, ARPC2, OR5K3
